Organism: Mus musculus
Source: DIANA-TarBase v9

Targets supported by HITS-CLIP (3):
- Gata3 (GATA binding protein 3)
- Iffo2 (intermediate filament family orphan 2)
- S100a10 (S100 calcium binding protein A10 (calpactin))

microRNA: mmu-miR-150-3p
